Relations of Homo sapiens LHFPL2 in MSigDB transcription factor motif sets, through Pathway Commons

LHFPL2 has its expression controlled by GATA1; HSF1; HSF2; MYOD1; REPIN1.